Disease: Hennekam syndrome
Species: Mus musculus
Database: Alliance of Genome Resources disease annotations
Description: A lymphatic system disease characterized by he presence of intestinal lymphangiectasia, mental retardation, and characteristic facial anomalies. It is inherited in an autosomal recessive pattern. Most individuals with Hennekam syndrome have characteristic facial abnormalities, such as a flat face with accompanying puffy eyelids and hypertelorism; the nasal bridge is typically flat and the ears are typically small. Congenital extremity and genital lymphedema is present in most patients.
Identifier: DOID:0060366
Synonyms: generalized lymphatic dysplasia; Hennekam Lymphangiectasia Lymphedema Syndrome; Lymphangiectasies and lymphedema Hennekam type; lymphedema-lymphangiectasia-intellectual disability syndrome; lymphedem-lymphangiectasia-intellectual disability syndrome
Parent terms: is a syndrome; is a lymphedema; is a lymphatic system disease; is a Intestinal Lymphangiectasis; is a Craniofacial Abnormalities
Evidence codes: IEA electronic annotation

Associated genes (3):
- Fat4 (FAT atypical cadherin 4): implicated via orthology, IEA based on FAT4 (Hsa)
- Ccbe1 (collagen and calcium binding EGF domains 1): implicated via orthology, IEA based on CCBE1 (Hsa)
- Adamts3 (ADAM metallopeptidase with thrombospondin type 1 motif 3): implicated via orthology, IEA based on ADAMTS3 (Hsa)
